Organism: Homo sapiens
Source: Harmonizome dataset DISEASES Curated Gene-Disease Association Evidence Scores 2025
Set type: disease
Association: gene-disease associations by integrating evidence from manual literature curation
Measurement: association by literature curation

Genes (9):
TCIRG1, ELANE, CSF3R, HAX1, G6PC3, WAS, GFI1, VPS45, JAGN1

Gene list: Leukopenia
decrease in no. of leukocytes (Experimental Factor Ontology, EFO_0004233)
